Organism: Caenorhabditis elegans
Source: WormBase phenotype annotations

Genes whose perturbation gives this phenotype (16):
- ned-8 (Ubiquitin-like protein NEDD8): (RNAi) WBPaper00038381
- rike-1 (RING-type domain-containing protein): (RNAi) WBPaper00038381
- vha-17 (V-type proton ATPase subunit e): (RNAi) WBPaper00038381
- C05C8.7 (mannose-6-phosphate isomerase): (RNAi) WBPaper00038381
- rpl-4 (Large ribosomal subunit protein uL4): (RNAi) WBPaper00038381
- trcs-2 (TRansport of membrane to Cell Surface): (RNAi) WBPaper00038381
- eif-1 (SUI1 domain-containing protein): (RNAi) WBPaper00038381
- B0041.9 (ncRNA): (RNAi) WBPaper00038381
- pigb-1 (Mannosyltransferase): (RNAi) WBPaper00038381
- elo-5 (Long chain fatty acid elongase 5): (RNAi) WBPaper00024532
- top-3A (DNA topoisomerase 3): (RNAi) WBPaper00004118
- cmd-1 (Calmodulin;EF-hand domain-containing protein): (RNAi) WBPaper00038381
- fib-1 (rRNA 2'-O-methyltransferase fibrillarin): (RNAi) WBPaper00038381
- ifg-1 (MIF4G domain-containing protein): (RNAi) WBPaper00031847
- daf-15 (Raptor N-terminal CASPase-like domain-containing protein): (RNAi) WBPaper00013111
- let-363 (Target of rapamycin homolog): (RNAi) WBPaper00013111

Phenotype: gonad degenerate
Animals contain a gonad that initially functioned, but subsequently stopped.  In hermaphrodites or females there is often the presence old embryos and/or hatched larva, but no young embryos, in the uterus.
Identifier: WBPhenotype:0001958
Parent terms: is a gonad morphology variant
